Transcription factor: CTCFL (CCCTC-binding factor like) (part 4 of 7)
Species: Homo sapiens
Database: UniBind robust binding sites
Method: ChIP-seq peaks with a well-placed motif match, within 1000 bases of a transcription start site; from most of the collection's experiments

Genes with a site, most supported first, continued:
WNT9A, WNT3A, LINC02809, C1orf35, MRPL55, GUK1, IBA57-DT, OBSCN, LOC124904535, LOC101927401, TRIM11-AS1, H3-4, H2AC25, H2BC26, RNA5SP19, RNA5SP18, ENSG00000183929, RHOU, ENSG00000290037, GALNT2, PGBD5, LOC124904544, C1orf198, ENSG00000223393, FAM89A,
TRIM67, SPRTN, EXOC8, TSNAX, TSNAX-DT, TSNAX-DISC1, ENSG00000287856, DISC1, SIPA1L2, MAP10, PCNX2, ENSG00000251508, KCNK1, ENSG00000289305, AL713868.1, LOC124904553, IRF2BP2, B3GALNT2, GNG4, LYST, NID1, GPR137B, EDARADD, MTR, RYR2,
CHRM3, FMN2, RGS7, LOC124904601, AL359764.2, FH, EXO1, ENSG00000288723, BECN2, PLD5, LOC100420879, CEP170, LINC02774, CATSPERE, AL451007.2, C1orf202, COX20, BX323046.2, KIF26B, ENSG00000235021, SCCPDH, AHCTF1, ZNF695, ZNF669, LINC02897,
FGFR3P6, ENSG00000227671, ENSG00000290683, AC104335.1, GCSAML, ENSG00000229703, ZNF672, TUBB8, DIP2C, LINC00200, ADARB2, PFKP-DT, PITRM1, AL357833.1, KLF6, ENSG00000288755, LINC00705, MANCR, NET1, CALML5, ASB13, TASOR2, FBH1, IL15RA, MIR3155A,
ENSG00000278982, ITIH5, KIN, ATP5F1C, TAF3, AL390294.1, GATA3, CELF2, USP6NL, USP6NL-AS1, UPF2, MIR548AK, ENSG00000289395, PHYH, AL355870.1, FAM107B, SUV39H2, ENSG00000272853, DCLRE1C, MEIG1, ACBD7, RPP38, RPP38-DT, ITGA8, PTER,
C1QL3, AL353576.1, RSU1, LOC105376435, STAM, STAM-DT, CACNB2, ARL5B, LOC105376440, ENSG00000239539, PLXDC2, LOC124902388, NEBL, ENSG00000231920, AL358780.1, DNAJC1, ENSG00000279631, COMMD3, COMMD3-BMI1, SPAG6, LOC124902392, ARMC3, PTF1A, C10orf67, C10orf67-AS1,
KIAA1217, ENKUR, THNSL1, GPR158, GPR158-AS1, LOC101929073, GAD2, APBB1IP, ENSG00000236894, PDSS1, SELENOOLP, ENSG00000279212, ENSG00000290843, RAB18, MKX, WAC, ENSG00000254635, RNU6-1067P, SVIL-AS1, LOC105376473, JCAD, MAP3K8, ENSG00000289874, AL359532.1, AL359546.1,
ZEB1, ZEB1-AS1, LOC124906892, ENSG00000286694, ARHGAP12, KIF5B, EPC1-AS1, ENSG00000233387, PARD3, ENSG00000226386, CUL2, GJD4-AS1, ZNF248, ENSG00000236514, ZNF37A, ENSG00000283930, ENSG00000290535, SEPTIN7P9, LOC441666, LINC00839, ZNF37BP, ZNF33B, LOC105378268, LINC01518, ENSG00000259869,
BMS1, RET, RNU6ATAC11P, ZNF487, ZNF485, CAP1P2, ZNF32, CXCL12, AL356157.3, RASSF4, TMEM72-AS1, AL353801.3, ENSG00000230501, WASHC2C, ENSG00000228702, ENSG00000290460, PARGP1, TIMM23, GPRIN2, LOC105378289, ENSG00000231187, BMS1P1, GDF10, RPL13AP19, DRGX,
CHAT, SLC18A3, C10orf53, OGDHL, TIMM23B-AGAP6, TIMM23B, PARG, WASHC2A, WASHC2EP, PRKG1, DKK1, PRKG1-AS1, ZWINT, LOC124902546, IPMK, CISD1, BICC1, PHYHIPL, FAM13C, ANK3, ENSG00000254271, CDK1, RHOBTB1, LOC107984236, LINC00845,
CABCOCO1, RTKN2, ZNF365, ENSG00000285837, LOC283045, ADO, EGR2, REEP3, AC022387.2, ENSG00000270754, HERC4, DNA2, TET1, CCAR1, STOX1, DDX50, KIFBP, SUPV3L1, TSPAN15, NEUROG3, LOC101929021, MACROH2A2, TYSND1, SAR1A, ENSG00000232142,
PPA1, EIF4EBP2, NODAL, PALD1, PCBD1, UNC5B, UNC5B-AS1, CDH23-AS1, CHST3, SPOCK2, ASCC1, ANAPC16, DDIT4-AS1, DNAJC9, DNAJC9-AS1, PPP3CB, PPP3CB-AS1, BMS1P4-AGAP5, GLUD1P3, BMS1P4, ENSG00000290737, ENSG00000235316, CAMK2G, PLAU, VCL,
ZNF503-AS1, ENSG00000233313, AC010997.3, ZNF503, ZNF503-AS2, ENSG00000272692, AC010997.5, LRMDA, AC010997.2, KCNMA1, DLG5, ENSG00000233871, RPS24, PPIF, AL512662.2, ENSG00000235924, DPY19L2P5, PLAC9, ANXA11, PRXL2A, TSPAN14, NRG3, AL096706.1, GHITM, AL603756.1,
WAPL, WAPL-DT, ADIRF, ENSG00000271880, ENSG00000272734, AL136982.7, NUTM2A-AS1, LINC00863, MINPP1, ENSG00000286445, AL138767.1, PAPSS2, PTEN, KLLN, MLDHR, RNLS, ENSG00000289952, STAMBPL1, FAS, ACTA2, ENSG00000275693, LIPA, IFIT5, PANK1, PANK1-AS1,
KIF20B, AL157400.3, PPP1R3C, TNKS2, TNKS2-DT, FGFBP3, FGFBP3-AS1, BTAF1, CYP26C1, ENSG00000226425, FFAR4, FRA10AC1, SLC35G1, PLCE1, TBC1D12, PDLIM1, SORBS1, ALDH18A1, CC2D2B, ENTPD1-AS1, ZNF518A, AC021037.1, TM9SF3, LCOR, SLIT1,
LOC112268065, ARHGAP19, ARHGAP19-SLIT1, FRAT1, FRAT2, ENSG00000225850, ZDHHC16, EXOSC1, MORN4, PI4K2A, AVPI1, ZFYVE27, GOLGA7B, GOLGA7B-DT, CRTAC1, CNNM1, GOT1, GOT1-DT, AL513542.1, ENSG00000257582, EBAG9P1, COX15, CUTC, ENSG00000285932, ENSG00000232230,
ERLIN1, CHUK, ENSG00000227492, SCD, ENSG00000231188, SEC31B, PAX2, SLF2, AL138762.1, MRPL43, TWNK, SFXN3, PDZD7, TLX1, TLX1NB, LBX1, LBX1-AS1, BTRC, FBXW4, AC010789.2, ARMH3, HPS6, LDB1, PSD, FBXL15,
CUEDC2, SLC68A1, ACTR1A, SUFU, ARL3, SFXN2, CNNM2, LOC107984265, NT5C2, INA, PCGF6, TAF5, CALHM2, ENSG00000234699, NEURL1, ENSG00000289972, SH3PXD2A, SLK, ENSG00000289744, LOC102724351, COL17A1, CFAP43, GSTO1, GSTO2, MIR4482,
SORCS3, SORCS1, XPNPEP1, AL360182.2, SMNDC1, SMC3, RBM20, ENSG00000289954, ADRA2A, GPAM, ENSG00000233547, ADRB1, CCDC186, MIR2110, VWA2, AFAP1L2, ABLIM1, LOC101927692, TRUB1, ATRNL1, GFRA1, LOC107984273, SHTN1, AC023283.1, VAX1,
SLC18A2, SLC18A2-AS1, EMX2, FAM204A, LINC00867, PRLHR, CACUL1, NANOS1, LINC03036, EIF3A, ENSG00000289126, SFXN4, ENSG00000228485, TIAL1, BAG3, INPP5F, ENSG00000282413, PLPP4, FGFR2, NSMCE4A, TACC2, PLEKHA1, HTRA1, ENSG00000285955, C10orf120,
DMBT1L1, C10orf88, IKZF5, ACADSB, BUB3, AL357127.1, GPR26, ENSG00000213438, CHST15, AL445237.1, ENSG00000229455, ABRAXAS2, EDRF1, EDRF1-DT, AL158835.2, BCCIP, UROS, FANK1, ADAM12, C10orf90, DOCK1, INSYN2A, FOXI2, ENSG00000279725, PTPRE,
MGMT, AL157832.1, EBF3, C10orf143, GLRX3, TCERG1L, AL162274.1, BNIP3, JAKMIP3, ENSG00000235010, DPYSL4, STK32C, LRRC27, NKX6-2, ENSG00000289039, ENSG00000289633, ADGRA1, ENSG00000256925, KNDC1, UTF1, ADAM8, CALY, AL360181.1, ECHS1, PAOX,
ENSG00000254536, SYCE1, AL731769.2, BET1L, NLRP6, PGGHG, AC136475.3, IFITM5, ENSG00000255533, IFITM2, ENSG00000288681, B4GALNT4, ANO9, RN7SL838P, RNH1, LOC124906938, HRAS, RASSF7, LMNTD2, AP006621.4, GATD1, GATD1-DT, ENSG00000279672, CEND1, PIDD1,
SNORA52, AP006621.1, CRACR2B, CD151, ENSG00000287935, MOB2, CTSD, AC068580.1, ENSG00000250644, LSP1, PRR33, MRPL23, IGF2, IGF2-AS, LOC105376520, CD81-AS1, KCNQ1, TRPM5, KCNQ1DN, ENSG00000274740, CDKN1C, SLC67A1, OSBPL5, MRGPRG, ZNF195,
FAM86GP, LOC101927708, ENSG00000284639, TRPC2, ART5, AC090587.2, MIR4687, ENSG00000224555, RDXP1, TRIM68, CCKBR, ENSG00000270435, LOC101927825, CAVIN3, LOC124902623, SMPD1, APBB1, TRIM3, ARFIP2, TIMM10B, ENSG00000283977, AC091564.6, AC091564.5, RBMXL2, SYT9,
CYB5R2, EIF3F, TUB, STK33, TRIM66, RPL27A, DENND2B, AKIP1, TMEM9B, ENSG00000254860, SCUBE2, MIR5691, TMEM41B, WEE1, SWAP70, LINC02709, SBF2, AMPD3, CTR9, EIF4G2, LOC101928053, ZBED5, ZBED5-AS1, GALNT18, ENSG00000286959,
DKK3, MICAL2, TEAD1, RASSF10, ENSG00000254670, ENSG00000290083, BTBD10, AC021269.3, ENSG00000255401, ENSG00000254791, SPON1, ENSG00000256206, PIK3C2A, NUCB2, ABCC8, ENSG00000287898, USH1C, LINC02729, MYOD1, KCNC1, TPH1, HPS5, GTF2H1, LDHA, LDHAL6A,
TSG101, ENSG00000289499, TMEM86A, PTPN5, E2F8, NAV2, ENSG00000270607, HTATIP2, AC090707.2, NELL1, ENSG00000254906, FANCF, GAS2, SVIP, AC006299.1, LUZP2, CCDC34, LGR4, LGR4-AS1, LIN7C, BDNF-AS, BDNF, KIF18A, METTL15, KCNA4,
MPPED2, PAX6, RCN1, ENSG00000278045, ENSG00000273908, ENSG00000276530, ENSG00000277119, EIF3M, PRRG4, DEPDC7, HIPK3, KIAA1549L, C11orf91, CD59, ABTB2, CAT, CD44, CD44-DT, SLC1A2, SLC1A2-AS2, LDLRAD3, TTC17, AC087276.2, AC068205.2, ALKBH3,
ENSG00000246250, CD82, TSPAN18, SYT13, CHST1, LINC02716, CRY2, MAPK8IP1, PEX16, PHF21A, ENSG00000289990, MIR4688, MDK, CKAP5, LRP4-AS1, LRP4, PSMC3, PTPMT1, KBTBD4, NDUFS3, C1QTNF4, AGBL2, FNBP4, NUP160, PTPRJ,
ENSG00000226268, ENSG00000254518, SEPTIN7P11, CNOT12, AP000781.1, SSRP1, SLC43A3, SLC43A1, MIR130AHG, CLP1, MED19, TMX2, TMX2-CTNND1, SELENOH, ENSG00000254732, GLYATL1-AS1, STX3, MRPL16, PRPF19, ENSG00000257052, TMEM109, TMEM109-DT, TMEM132A, ENSG00000256196, SLC15A3,
VWCE, TMEM138, CYB561A3, AP003559.1, LOC101927495, TMEM258, FEN1, MIR611, MIR1908, RAB3IL1, ASRGL1, AP003306.2, ENSG00000254454, EEF1G, ENSG00000289562, MTA2, GANAB, INTS5, LBHD1, UQCC3, UBXN1, BSCL2, TAF6L, AP001160.2, NXF1,
WDR74, PLAAT5, LGALS12, PLAAT3, SPINDOC, COX8A, ENSG00000256100, OTUB1, ENSG00000288852, FERMT3, DNAJC4, FKBP2, LOC114841035, PPP1R14B, PPP1R14B-AS1, BAD, GPR137, KCNK4, KCNK4-CATSPERZ, ESRRA, RPS6KA4, MIR1237, CDC42BPG, ATG2A, PPP2R5B,
MAJIN, ENSG00000270775, CDCA5, ZFPL1, VPS51, MRPL49, FAU, SYVN1, CAPN1, CAPN1-AS1, POLA2, ENSG00000285816, AP000944.6, SLC25A45, FRMD8, ENSG00000277599, ENSG00000278050, ENSG00000289883, AP000769.2, SCYL1, ZNRD2, ENSG00000260233, EHBP1L1, ENSG00000289339, MAP3K11,
MIR4690, SIPA1, RELA, RELA-DT, RNASEH2C, ENSG00000214659, OVOL1, SNX32, EFEMP2, FOSL1, SART1, BANF1, EIF1AD, CST6, AP006287.3, PACS1, AP006287.2, CNIH2, ENSG00000245156, AP001107.2, TMEM151A, CD248, AP001107.6, RIN1, BRMS1,
B4GAT1, B4GAT1-DT, NPAS4, ENSG00000255517, CTSF, RBM14, RBM14-RBM4, ENSG00000213409, RCE1, PC, RHOD, SSH3, AP001885.2, POLD4, CLCF1, ENSG00000256514, AP003419.3, RAD9A, RPS6KB2, ENSG00000255949, PTPRCAP, GPR152, CABP4, TMEM134, CDK2AP2,
ENSG00000289343, CABP2, FAM86C2P, ENSG00000254610, ENSG00000290995, UNC93B1, ALDH3B1, NDUFS8, GLTC1, TCIRG1, ENSG00000289908, CHKA, ENSG00000255236, KMT5B, C11orf24, LOC105369363, GAL, TESMIN, IGHMBP2, MRPL21, TPCN2, LTO1, FGF4, FGF3, ANO1,
AP003555.2, CTTN, ENSG00000246889, DHCR7, DHCR7-DT, NADSYN1, ENSG00000284625, FAM86C1P, ENSG00000291186, ALG1L9P, NUMA1-AS1, NUMA1, LRRC51, LRTOMT, LAMTOR1, INPPL1, PHOX2A, ENSG00000256007, ENSG00000289625, P2RY2, LOC124902709, ARHGEF17-AS1, MRPL48, PAAF1, COA4,
UCP2, AP003717.4, PGM2L1, AP001372.1, AP001085.1, MIR548AL, KCNE3, LIPT2, LIPT2-AS1, POLD3, CHRDL2, RNF169, SPCS2, XRRA1, NEU3, KLHL35, SERPINH1, ENSG00000255326, AP001922.6, MAP6, WNT11, EMSY, ACER3, OMP, MYO7A,
PAK1, AP003680.1, RSF1, AAMDC, NDUFC2, NDUFC2-KCTD14, ALG8, KCTD21-AS1, USP35, KCTD21, NARS2, MIR4300HG, PCF11, TMEM126A, SYTL2, ENSG00000254479, PICALM, ENSG00000254699, EED, ENSG00000288809, ME3, PRSS23, FZD4, FZD4-DT, TMEM135,
CTSC, LOC101929174, NOX4, H3P34, CHORDC1, ENSG00000280367, FAT3, MTNR1B, SLC36A4, DEUP1, CEP295, MED17, VSTM5, PANX1, GPR83, FUT4, PIWIL4-AS1, AMOTL1, KDM4D, ENSG00000256779, ENDOD1, ENSG00000245552, SESN3, FAM76B, CEP57,
MTMR2, CCDC82, JRKL, ARHGAP42, ARHGAP42-AS1, CFAP300, YAP1, YAP1-DT, ENSG00000270868, BIRC3, ENSG00000256035, DCUN1D5, DYNC2H1, PDGFD, MSANTD4, ELMOD1, SLC35F2, RAB39A, EXPH5, ARHGAP20, POU2AF3, POU2AF1, HOATZ, LAYN, SIK2,
ALG9, CRYAB, HSPB2, HSPB2-C11orf52, DIXDC1, DLAT, NCAM1, NCAM1-AS2, TTC12, TTC12-DT, ANKK1, DRD2, LOC390251, ENSG00000256167, ZBTB16, ENSG00000289230, LOC101928940, RBM7, C11orf71, ENSG00000255663, ENSG00000246100, BUD13, BUD13-DT, ZPR1, APOC3,
SIK3, AP000936.1, PAFAH1B2, ENSG00000254678, SIDT2, BACE1, DSCAML1, AP000757.2, SCN4B, ARCN1, TREH, BCL9L, MIR4492, RN7SL688P, UPK2, FOXR1, HMBS, ENSG00000289124, C2CD2L, HINFP, ABCG4, MCAM, THY1, POU2F3, TLCD5,
ARHGEF12, TBCEL, SC5D, ENSG00000271022, UBASH3B, JHY, HSPA8, AP000926.2, CLMP, FYRD1, SPA17, SIAE, NRGN, MSANTD2, MSANTD2-AS1, SLC37A2, TMEM218, ENSG00000149557, LOC403312, HYLS1, CDON, RPUSD4, SIRAL1, FOXRED1, SRPRA,
TIRAP, DCPS, TIRAP-AS1, ETS1, MIR6090, FLI1, LOC101929538, SENCR, BARX2, LINC01395, NFRKB, PRDM10, PRDM10-DT, ST14, ZBTB44-DT, ZBTB44, ADAMTS8, ADAMTS15, NTM, OPCML, MIR4697, IGSF9B, AP000911.1, JAM3, ENSG00000254481,
ACAD8, THYN1, GLB1L3, ENSG00000289399, B3GAT1, B3GAT1-DT, LINC02714, SLC6A12-AS1, KDM5A, CCDC77, B4GALNT3, NINJ2, NINJ2-AS1, WNK1, WNT5B, ADIPOR2, ENSG00000151067, AC005414.1, ENSG00000246627, ENSG00000256902, FOXM1, RHNO1, LOC124902860, TULP3, TEAD4,
TSPAN9, CCND2, ENSG00000285901, TIGAR, ENSG00000272921, KCNA6, KCNA5, ANO2, CD9, PLEKHG6, LTBR, VAMP1, NCAPD2, MRPL51, GAPDH, IFFO1, NOP2, ZNF384, ENSG00000289303, PIANP, COPS7A, AC125494.3, ENSG00000288814, GNB3, TPI1,
LRRC23, ENO2, ATN1, PTPN6, LOC100419928, SLC2A3, FAM86FP, AC092745.5, ENSG00000284687, LINC00937, ENSG00000284673, RIMKLB, AC006581.2, LINC00612, A2M-AS1, LOC374443, LOC105369728, ENSG00000291107, GABARAPL1, YBX3, LINC02366, IQSEC3P2, DDX55P1, MANSC1, AC008115.1,
APOLD1, HEBP1, AC023790.2, FAM234B, EMP1, GRIN2B, ATF7IP, ENSG00000244573, ENSG00000290040, PLBD1, PLBD1-AS1, PTPRO, EPS8, DERA, MGST1, AEBP2, ENSG00000256879, PYROXD1, LDHB, ENSG00000285854, KCNJ8, ABCC9, ETNK1, ETNK1-DT, ENSG00000278969,
DNAI7, ETFRF1, RNU4-67P, BHLHE41, AC022509.3, SSPN, INTS13, FGFR1OP2, STK38L, BMAL2, TMTC1, CAPRIN2, LINC00941, AC010198.1, TSPAN11, SINHCAF, FLJ13224, AMN1, AMN1-AS1, YARS2, AC087588.3, PKP2, SYT10, TUBB8P4, RNA5SP357,
RNA5SP358, RNA5SP359, CPNE8, ENSG00000257718, LINC02406, ABCD2, SLC2A13, LRRK2, LINC01779, PDZRN4, GXYLT1, ADAMTS20, TWF1, NELL2, DBX2, ENSG00000257319, ARID2, ENSG00000289229, SLC38A1, SLC38A2, SLC38A2-AS1, AMIGO2, PCED1B, COL2A1, H1-7,
ADCY6, ADCY6-DT, DDX23, FKBP11, AC011603.3, DDN-AS1, RHEBL1, LMBR1L, TUBA1B, TUBA1A, TUBA1C, ENSG00000258101, PRPH, SPATS2, AC020612.4, KCNH3, TMBIM6, BCDIN3D, AC025154.1, AQP5, ASIC1, TMPRSS12, DAZAP2, GALNT6, FIGNL2-DT,
FIGNL2, ACVR1B, TAMALIN, NR4A1, ATG101, SMIM41, KRT7, KRT87P, ENSG00000287051, ENSG00000258253, KRT18, KRT8, EIF4B, SPRYD3, RARG, MYG1, MYG1-AS1, SP1, HOXC13, HOXC13-AS, HOXC12, HOXC11, HOXC9, HOXC-AS1, ENSG00000273046,
AC012531.1, HOXC5, MIR615, HOXC4, NFE2, ITGA5, PDE1B, PPP1R1A, OR10AE3P, ITGA7, BLOC1S1, ENSG00000258311, CD63, CD63-AS1, DNAJC14, TMEM198B, RAB5B, SUOX, IKZF4, ESYT1, AC034102.6, MYL6B, CS, ENSG00000257303, ENSG00000144785,
CNPY2, PAN2, TIMELESS, GLS2, ENSG00000285528, HSD17B6, PRIM1, NAB2, STAT6, LRP1, COXFA4L2, GLI1, DDIT3, LOC128125814, MBD6, DCTN2, PIP4K2C, ARHGEF25, SLC26A10P, AGAP2-AS1, AGAP2, CYP27B1, METTL1, EEF1AKMT3, ENSG00000257921,
AC025165.4, LRIG3, LRIG3-DT, MON2, AVPR1A, ENSG00000279444, SRGAP1, KICS2, ENSG00000243024, C12orf56, RASSF3, MSRB3, LINC02454, HMGA2, RNA5SP362, IRAK3, ENSG00000225422, SLC35E3, YEATS4, FRS2, MIR3913-1, MIR3913-2, KCNMB4, PTPRB, LGR5,
LOC124900332, RAB21, TRHDE, ENSG00000236333, KCNC2, ENSG00000257823, PHLDA1-AS1, ENSG00000257839, NAP1L1, OSBPL8, ENSG00000257526, ZDHHC17, CSRP2, AC124784.1, ENSG00000257199, E2F7, PAWR, ENSG00000258048, TMTC2, SLC6A15, RLIG1, DUSP6, AC024909.1, AC010201.3, ENSG00000274647,
ENSG00000289605, BTG1, ENSG00000245904, EEA1, NUDT4, ENSG00000257252, UBE2N, ENSG00000257360, PLXNC1, CEP83, CEP83-DT, TMCC3, NTN4, SNRPF, SNRPF-DT, AMDHD1, CCDC38, ELK3, NEDD1, SLC9A7P1, LINC02453, SLC25A3, APAF1, IKBIP, ANKS1B,
AC078916.1, BLTP3B, BLTP3B-DT, ACTR6, ENSG00000257489, GOLGA2P5, SCYL2, DEPDC4, GAS2L3, ANO4, ARL1, AC063948.1, CHPT1, ENSG00000258230, NUP37, PARPBP, C12orf42, ENSG00000257994, HSP90B1, TTC41P, MIR3652, HCFC2, GLT8D2, NFYB, SLC41A2,
NOPCHAP1, ALDH1L2, WASHC4, C12orf75, CASC18, CKAP4, AC079174.1, TCP11L2, AC079385.2, TMEM263, TMEM263-DT, ABTB3, PWP1, PRDM4, ASCL4, AC126177.3, ENSG00000258072, FICD, LINC01498, ISCU, SSH1, USP30, UNG, AC007637.1, FOXN4,
KCTD10, UBE3B, MVK, MMAB, TRPV4, MIR4497, ANKRD13A, ENSG00000280426, C12orf76, ATP2A2, ENSG00000289311, ANAPC7, VPS29, RAD9B, ENSG00000278993, TCTN1, PPP1CC, CUX2, BRAP, ACAD10, ENSG00000257767, ALDH2, MAPKAPK5, MAPKAPK5-AS1, ENSG00000292259,
NAA25, TRAFD1, HECTD4, RPH3A, OAS3, OAS2, DTX1, DDX54, RITA1, DRC10, TPCN1, SLC8B1, PLBD2, TBX3-AS1, AC125603.3, SPRING1, TESC, ENSG00000258285, NOS1, KSR2, RFC5, WSB2, VSIG10, PEBP1, TAOK3,
TMEM233, GCN1, MSI1, ENSG00000239881, COX6A1, ENSG00000111780, TRIAP1, GATC, MLEC, ACADS, HNF1A, HNF1A-AS1, TMEM120B, AC084018.1, AC084018.2, SETD1B, LINC01089, CFAP251, BCL7A, MLXIP, B3GNT4, DIABLO, VPS33A, ENSG00000256861, ENSG00000289831,
CCDC62, HIP1R, VPS37B, OGFOD2, ENSG00000256028, MPHOSPH9, MTRFR, CDK2AP1, SBNO1, MIR8072, KMT5A, RILPL2, COPS5P2, TMED2, ENSG00000247373, TCTN2, ATP6V0A2, DNAH10, AC068790.6, ENSG00000178882, MIR6880, MIR5188, DHX37, BRI3BP, ENSG00000249345,
AC068787.4, TMEM132C, GLT1D1, TMEM132D, FZD10, FZD10-AS1, STX2, RAN, AC140118.1, SFSWAP, ULK1, PUS1, ENSG00000255992, AC137590.2, EP400P1, LINC02361, AC138466.1, ENSG00000280287, MIR6763, P2RX2, PXMP2, POLE, ENSG00000256632, GOLGA3, CHFR,
ENSG00000236617, ZNF605, LOC124903064, ZNF26, ZNF84, ZNF84-DT, ZNF140, ANHX, RNU6-717P, ENSG00000279730, MPHOSPH8, PSPC1, ZMYM5, AL355001.2, ZMYM2, ENSG00000289235, GJA3, GJB2, GJB6, CRYL1, IFT88, LOC105370103, EEF1AKMT1, XPO4, SAP18,
LOC124900339, SKA3, MRPL57, ZDHHC20, ENSG00000289860, FGF9, ENSG00000234685, ENSG00000262619, SACS, SPATA13, PARP4, LOC105370295, ATP12A, AL391560.2, LSP1P1, ENSG00000276958, AMER2, SHISA2, CDK8, WASF3, AL159978.1, GPR12, GTF3A, CDX2, FLT3,
PAN3, ENSG00000261485, FLT1, ENSG00000279393, POMP, ENSG00000289569, SLC46A3, SLC7A1, UBL3, KATNAL1, ENSG00000225039, UBE2L5, HMGB1, AL353648.1, USPL1, ENSG00000237879, MEDAG, HSPH1, FRY, AL138708.1, N4BP2L1, KL, STARD13, NBEA, DCLK1,
CCDC169, CCDC169-SOHLH2, CCNA1, SERTM1, RFXAP, EXOSC8, SUPT20H, PROSER1, NHLRC3, LHFPL6, COG6, FOXO1, MRPS31, SLC25A15, SUGT1P3, WBP4, KBTBD7, NAA16, VWA8, VWA8-AS1, DGKH, AKAP11, TNFSF11, ENOX1, AL162713.1,
AL162713.2, CCDC122, LACC1, ENSG00000226519, SMIM2-AS1, TSC22D1, TSC22D1-AS1, GTF2F2, COG3, ZC3H13, CPB2-AS1, LCP1, LRRC63, RUBCNL, LRCH1, ESD, SUCLA2-AS1, RB1, RB1-DT, RCBTB2, AL157813.1, ENSG00000287599, ENSG00000289900, PHF11, RCBTB1,
EBPL, KPNA3, AL136301.1, TRIM13, MIR3613, ENSG00000176124, DLEU2, ENSG00000275559, ENSG00000276089, AL137060.3, ENSG00000186047, FAM124A, INTS6-AS1, INTS6, RPS4XP16, ATP7B, ALG11, NEK3, CKAP2, CKAP2-DT, ENSG00000290856, SUGT1, SUGT1-DT, PCDH8, ENSG00000237092,
AL445288.1, DIAPH3, PCDH9, ENSG00000232380, H3P36, DACH1, BORA, MZT1, DIS3, PIBF1, KLF5, KLF12, COMMD6, LMO7, LMO7-AS1, FBXL3, MYCBP2-AS1, AC001226.1, SLAIN1, MIR3665, POU4F1, OBI1, RBM26, RBM26-AS1, NDFIP2,
NDFIP2-AS1, SPRY2, LINC00351, SLITRK5, MIR4500HG, ENSG00000225530, GPC5, GPC6, AL354811.1, TGDS, GPR180, SOX21, SOX21-AS1, CLDN10, DZIP1, DNAJC3, DNAJC3-DT, UGGT2, HS6ST3, RAP2A, AL442067.3, IPO5, FARP1, SLC15A1, TM9SF2,
ENSG00000280734, ENSG00000203441, AL137139.2, ZIC5, AL355338.1, LINC00554, PCCA, ENSG00000274605, NALCN, FGF14, TPP2, TEX30, POGLUT2, BIVM-ERCC5, ARGLU1, ENSG00000272274, LIG4, ABHD13, AL162497.1, IRS2, LOC101927712, COL4A2, COL4A1, RAB20, NAXD,
NAXD-AS1, ING1, LINC00567, ARHGEF7-AS2, SOX1-OT, MCF2L, ENSG00000235280, ENSG00000289354, KARS1P2, F10-AS2, GRTP1, DCUN1D2, SLC9D1, TFDP1, TMEM255B, LINC00454, BX072579.2, RASA3, UPF3A, CHAMP1, LOC100422528, SSBP3P5, PARP2, AL355075.4, RPPH1,
TEP1, RNA5SP382, PIP4P1, PNP, ANG, RNASE4, ENSG00000259171, ENSG00000259144, RNASE1, ENSG00000259130, ARHGEF40, ZNF219, TMEM253, TRAV3, TRAV5, TRAV13-2, TRAV9-2, ABHD4, AC243965.2, MMP14, PRMT5-DT, HAUS4, MIR4707, ENSG00000259132, C14orf93,
RNF212B, HOMEZ, PPP1R3E, BCL2L2-PABPN1, PABPN1, EFS, ZFHX2, THTPA, DHRS4L2, DHRS4L1, CARMIL3, DCAF11, EMC9, RNF31, PSME2, ENSG00000259529, IPO4, AL136295.17, CHMP4A, ENSG00000254692, TINF2, ENSG00000289979, LTB4R, RIPK3, NYNRIN,
STXBP6, RPS27AP4, FOXG1, LINC01551, ENSG00000257126, LINC02282, SCFD1, AP4S1, STRN3, HEATR5A, HEATR5A-DT, DTD2, ENSG00000203546, ARHGAP5, ENSG00000258655, RNU6-8, NPAS3, EGLN3, EAPP, SNX6, CFL2, ENSG00000151327, NFKBIA, RALGAPA1, BRMS1L,
AL162311.3, LINC00609, ENSG00000253563, NKX2-8, PAX9, MIPOL1, TTC6, SEC23A, SEC23A-AS1, TRAPPC6B, PNN, PNN-AS1, MIA2, MIA2-AS1, ENSG00000286099, LRFN5, ENSG00000258509, DORIP1, ENSG00000258633, PRPF39, PRPF39-DT, FKBP3, RPL10L, LRR1, RPS29,
ENSG00000258568, POLE2, KLHDC1, VCPKMT, CDKL1, AL359397.1, SAV1, ENSG00000289866, NIN, AL133485.3, ABHD12B, PYGL, TMX1, RTRAF, NID2, PTGER2, ENSG00000289424, TXNDC16, GPR137C, PSMC6, FERMT2, AL352979.4, AL365295.1, BMP4, CDKN3,
GMFB, LGALS3, ATG14, TBPL2, KTN1, KTN1-AS1, PELI2, AL138995.1, OTX2, NAA30, SLC35F4, ACTR10, ARID4A, PSMA3-AS1, LINC01500, DAAM1, GPR135, RTN1, LRRC9, AL133299.1, PCNX4, PCNX4-DT, C14orf39, SIX6, AL049874.3,
SIX4, CDC50B, PRKCH, PRKCH-AS1, HIF1A-AS3, SNAPC1, SYT16, KCNH5, RHOJ, PPP2R5E, ENSG00000261242, AL161756.1, AKAP5, HSPA2, HSPA2-AS1, PPP1R36, PLEKHG3, ENSG00000289290, CHURC1-FNTB, CHURC1, RAB15, FNTB, MAX, GPHN, AL359232.1,
PALS1, PLEK2, TMEM229B, PLEKHH1, PIGH, ARG2, VTI1B, AL121820.2, ZFP36L1, ENSG00000289626, ACTN1, ACTN1-DT, DCAF5, AL391262.1, EXD2, GALNT16, SLC39A9, ERH, PLEKHD1, SUSD6, SMOC1, ENSG00000259033, TTC9, TTC9-DT, ENSG00000259115,
MAP3K9, MAP3K9-DT, ENSG00000275630, SIPA1L1, SIPA1L1-AS1, RGS6, DPF3, DCAF4, ENSG00000176043, ZFYVE1, PSEN1, PAPLN, ENSG00000252839, ENSG00000258376, ENSG00000133961, RIOX1, ACOT2, ENSG00000258524, ACOT4, ENSG00000288797, ACOT6, AC005225.2, DNAL1, MIDEAS, MIDEAS-AS1,
PTGR2, ENSG00000258653, ZNF410, BBOF1, ENTPD5, ALDH6A1, LIN52, VSX2, SYNDIG1L, DLST, RPS6KL1, PGF, EIF2B2, MLH3, NEK9, AL049780.2, TMED10, AL691403.2, FOS, ENSG00000259687, FLVCR2, TTLL5, ERG28, ESRRB, VASH1,
ENSG00000258569, ANGEL1, CIPC, ENSG00000259164, ZDHHC22, TMEM63C, NGB, TMED8, SAMD15, AHSA1, VIPAS39, ISM2, ALKBH1, SLIRP, TSHR, ENSG00000284959, AL136040.2, GTF2A1, GTF2A1-AS1, SEL1L, KCNK10, SPATA7, PTPN21, ZC3H14, EML5,
TTC8, ENSG00000283627, FOXN3, FOXN3-AS1, KCNK13, PSMC1, NRDE2, ENSG00000275198, LINC02321, GPR68, AL135818.3, ENSG00000258446, PPP4R3A, TC2N, FBLN5, TRIP11, SLC24A4, RIN3, LGMN, GOLGA5, ITPK1, LYSET, MOAP1, ENSG00000259066, UBR7,
GON7, BTBD7, UNC79, COX8C, AL132642.1, MIR4506, GSC, ENSG00000285205, DICER1, DICER1-AS1, CLMN, LINC02292, SCARNA13, TUNAR, C14orf132, ATG2B, GSKIP, AK7, ENSG00000259059, LOC105370645, VRK1, AL158800.1, BCL11B, HHIPL1, CYP46A1,
EVL, DEGS2, AL157871.6, SLC25A29, WARS1, WDR25, ENSG00000259031, BEGAIN, DLK1, ENSG00000274884, SNORD112, DIO3, DIO3OS, MIR1247, PPP2R5C, ENSG00000289049, DYNC1H1, WDR20, MOK, CINP, TECPR2, RNU6-244P, ANKRD9, LINC02323, AL132801.1,
TRAF3, AMN, CDC42BPB, ENSG00000289207, LBHD2, EXOC3L4, LINC00605, ENSG00000270705, AL161669.3, RAP2CP1, EIF5, ENSG00000291313, TRMT61A, ENSG00000260285, BAG5, COA8, ENSG00000256500, KLC1, ZFYVE21, XRCC3, PPP1R13B, PPP1R13B-DT, TDRD9, ASPG, MIR203A,
MIR203B, LINC02691, LINC02280, INF2, AKT1, CEP170B, PLD4, AHNAK2, LOC124903398, BTBD6, BRF1, PACS2, ENSG00000279495, AL928654.2, CRIP2, ENSG00000257341, TMEM121, ENSG00000230157, IGHVIII-5-2, IGHVIII-13-1, IGHVIII-16-1, IGHV1-24, ENSG00000238275, ENSG00000276210, IGHVIII-26-1,
IGHVIII-38-1, ENSG00000228966, IGHVIII-47-1, IGHV3-49, IGHVII-49-1, IGHV3-52, IGHV4-55, IGHV3-57, IGHVIII-76-1, ENSG00000259490, ENSG00000259098, ENSG00000276141, ENSG00000290399, LOC283683, NIPA1, NIPA2, NDN, SNORD116-3, PWAR1, SNORD115-22, ATP10A, ENSG00000286884, GABRB3, GABRG3, AC104002.3,
OCA2, ENSG00000291258, APBA2, TJP1, MTMR10, ENSG00000259720, CHRNA7, ARHGAP11A, ENSG00000262728, ARHGAP11A-SCG5, RYR3, RYR3-DT, AVEN, EMC7, PGBD4, ENSG00000261559, GJD2, GJD2-DT, ACTC1, ZNF770, ENSG00000259585, DPH6, DPH6-DT, CSNK1A1P1, AC078909.1,
SPRED1, FSIP1, LOC105370941, EIF2AK4, SRP14, SRP14-DT, ENSG00000137843, PAK6-AS1, PLCB2, DISP2, ENSG00000289148, KNSTRN, IVD, RPUSD2, KNL1, RMDN3, SPINT1, SPINT1-AS1, VPS18, RTF1, LTK, RPAP1, MAPKBP1, JMJD7-PLA2G4B, JMJD7,
AC020659.2, MIR4310, SNAP23, HAUS2, LRRC57, ENSG00000285942, ENSG00000260282, TTBK2, TMEM62, MAPDA, LCMT2, TP53BP1, MAP1A, PDIA3, CATSPER2P1, ELL3, WDR76, FRMD5, B2M, PATL2, SORD, DUOX1, DUOXA1, AC051619.6, SHF,
ENSG00000259338, LOC124900370, ENSG00000279014, GATM, AC025580.3, AFG2B, BLOC1S6, ENSG00000260170, SQOR, SEMA6D, SLC12A1, MYEF2, CTXN2, FBN1, FBN1-DT, SECISBP2L, ENSG00000259531, GABPB1, ENSG00000244879, GABPB1-IT1, TRPM7, LOC128092252, GLDN, TMOD3, MAPK6-DT,
GNB5, ENSG00000259577, MYO5C, ONECUT1, LOC101928499, DNAAF4, DNAAF4-CCPG1, ENSG00000230183, TEX9, MNS1, ZNF280D, LINC03065, LINC01413, CGNL1, GCOM1, MYZAP, POLR2M, ENSG00000259285, SLTM, RNF111, CCNB2, MYO1E, FAM81A, GTF2A2, BNIP2,
ENSG00000259238, FOXB1, ENSG00000289162, ICE2, RORA-AS1, ENSG00000259564, C2CD4A, C2CD4B, LOC100287243, RAB8B, APH1B, USP3-AS1, CIAO2A, SNX22, CSNK1G1, ZNF609, OAZ2, RBPMS2, PIF1, PLEKHO2, ENSG00000249240, ANKDD1A, SPG21, MTFMT, RASL12,
KBTBD13, PDCD7, CLPX, IGDCC3, HACD3, DENND4A, DIS3L, DIS3L-AS1, TIPIN, SMAD6, AAGAB, IQCH, SKOR1, RNU6-1, CLN6, ENSG00000260007, ITGA11, CORO2B, ANP32A, EWSAT1, KIF23, KIF23-AS1, RPLP1, UACA, LRRC49,
MYO9A, SENP8, ENSG00000260173, GRAMD2A, PKM, PARP6, CELF6, ENSG00000273025, HCN4, LOXL1, CYP11A1, ENSG00000261821, MIR6881, SEMA7A, UBL7, UBL7-DT, ENSG00000260103, AC012435.3, ARID3B, AC100835.1, CLK3, EDC3, CYP1A2, SCAMP2, MPI,
FAM219B, COX5A, SCAMP5, ENSG00000260483, NEIL1, SNUPN, ENSG00000260235, AC105020.6, ENSG00000260892, CSPG4, FBXO22, ETFA, ISL2, AC027243.1, AC027243.2, SCAPER, RCN2, TSPAN3, AC104758.2, IDH3A, SKIC8, AC090607.5, CRABP1, HYKK, CHRNA3,
CHRNB4, LOC390614, CTSH, RASGRF1, MIR184, ANKRD34C, ANKRD34C-AS1, MINAR1, ST20-MTHFS, ENSG00000259642, AC015871.4, ENSG00000288604, FAH, CTXND1, ARNT2, ARNT2-DT, ABHD17C, MESD, TLNRD1, ENSG00000277782, LOC128071545, ENSG00000259461, IL16, STARD5, LOC105370921,
EFL1, SAXO2, AP3B2, HOMER2, HDGFL3, BNC1, SH3GL3, ADAMTSL3, ENSG00000259404, ENSG00000259609, ENSG00000291062, UBE2Q2P12, LOC102724135, ZSCAN2, ENSG00000254779, LOC105370947, ENSG00000291159, NMB, ALPK3, AKAP13, MIR7706, NTRK3, LINC01586, ACAN, HAPLN3,
MIR9-3HG, AC133637.2, MIR9-3, TICRR, MESP1, ANPEP, ARPIN, ARPIN-AP3S2, ZNF710, IDH2, ENSG00000259685, TTLL13, ENSG00000261147, NGRN, ENSG00000275674, ENSG00000228998, BLM, CRTC3-AS1, FURIN, FES, PRC1, VPS33B, VPS33B-DT, AC068831.6, ENSG00000284946,
SV2B, AC127520.1, ST8SIA2, FAM174B, ENSG00000258741, ENSG00000272888, ENSG00000289200, ENSG00000288872, CHD2, MIR3175, ENSG00000258611, ENSG00000288991, ENSG00000258570, MCTP2, LETR1, NR2F2-AS1, MIR1469, ENSG00000259275, ARRDC4, AC118658.1, PGPEP1L, LUNAR1, LYSMD4, ADAMTS17, ENSG00000259430
